# GO0048806 genitalia development

Organism: Homo sapiens
Source: miEAA, miRWalk GO mature

microRNAs (20):
- hsa-miR-16-5p
- hsa-miR-182-5p
- hsa-miR-92a-3p
- hsa-miR-615-3p
- hsa-miR-186-5p
- hsa-miR-21-5p
- hsa-miR-98-5p
- hsa-miR-877-3p
- hsa-miR-484
- hsa-miR-215-5p
- hsa-miR-324-5p
- hsa-miR-155-5p
- hsa-miR-192-5p
- hsa-miR-124-3p
- hsa-let-7e-5p
- hsa-let-7b-5p
- hsa-miR-454-3p
- hsa-miR-30a-5p
- hsa-miR-149-5p
- hsa-miR-26b-5p
